GO term: cardiac chamber formation
Species: Sus scrofa
Database: Gene Ontology annotations
Description: The developmental process pertaining to the initial formation of a cardiac chamber from unspecified parts. A cardiac chamber is an enclosed cavity within the heart.
Identifier: GO:0003207
Synonyms: heart chamber formation
Parent terms: is a anatomical structure formation involved in morphogenesis; part of cardiac chamber morphogenesis
Child terms with annotated genes: cardiac atrium formation (2); cardiac ventricle formation (5)
Aspect: biological process
Evidence codes: IEA electronic annotation

Genes annotated directly (2):
- EDNRA (endothelin receptor type A): involved in, IEA
- NOTCH1 (notch receptor 1): involved in, IEA

Further genes annotated to more specific terms (6):
- BMP2 (bone morphogenetic protein 2)
- HAND1 (heart and neural crest derivatives expressed 1)
- HAND2 (heart and neural crest derivatives expressed 2)
- MEF2C (myocyte enhancer factor 2C)
- MESP1 (mesoderm posterior bHLH transcription factor 1)
- TBX5 (T-box transcription factor 5)
